Kinase: TYK2 (tyrosine kinase 2)
Organism: Homo sapiens
Source: KEA3, PhosD.All library
Content: substrates predicted by PhosD

Predicted substrates (418):
ABI1, ABL1, ABLIM1, ACTN1, ACTN2, ACTN4, ADNP, AFDN, AKAP13, AKT1, ALK, ANKHD1, ANKRD28, APAF1, APBB1, ARAF, ARHGEF2, ARID2, ASB2, ATR, AURKA, AURKB, BAIAP2, BARD1, BCAR1,
BCL3, BCR, BIRC6, BMX, BRAF, BRCA1, BTRC, CALML3, CALU, CAMK2D, CASKIN1, CBL, CBLB, CBX2, CBX4, CBX8, CCAR1, CD28, CD4, CD79A, CDC5L, CDK1, CDK11B, CDK14, CDK16,
CDK18, CDK2, CDK3, CDK7, CDK9, CDKN2A, CFAP43, CHD3, CHD4, CHD7, CHEK2, CHUK, CISH, COPS2, CRK, CRKL, CSF2RB, CSK, CSNK1A1, CSNK1G2, CSNK2A1, CSNK2A2, CTTN, CUL1, CUL2,
CUL3, CUL4A, CUL4B, CUL5, DBNL, DCAF7, DDB1, DHX9, DICER1, DNM1, DNM2, DNMT1, DOCK4, DOK1, DOK2, DOK3, DYRK1A, DYRK2, E2F1, ECT2, EDC4, EED, EGFR, EIF2A, EIF2AK2,
EIF3E, EIF3I, EIF3M, ELF2, ELF4, ELMO2, ELP2, ENAH, EPOR, EPS8L1, ERBB2, ERG, EZH2, FARSA, FBXW11, FBXW2, FBXW7, FBXW8, FEM1B, FES, FGD6, FGFR3, FGFR4, FGR, FLNA,
FLNB, FLNC, FLT1, FN1, FOXO1, FOXO3, FOXP1, FYN, GAB2, GATA1, GHR, GNB1, GNB2, GRAP2, GRB10, GRB2, GRB7, GRWD1, GSK3A, GSK3B, H1-1, H1-10, H1-2, HCK, HDX,
HIPK3, HLA-B, HLA-DRA, HLA-DRB1, HLA-DRB3, HLA-DRB4, HLA-DRB5, HNF1A, HNRNPK, HOXA7, HSF1, ICAM1, IFNAR1, IFNAR2, IFNGR1, IGF1R, IGF2BP2, IGF2BP3, IGSF8, IKBKB, IKBKE, IL10RB, IL27RA, IL2RB, IL2RG,
IL4R, IL6ST, ILF3, INPP5D, INSR, IRAK1, IRF1, IRF2, IRF3, IRF5, IRF7, IRF9, IRS1, IRS2, IRS4, ITK, ITSN1, ITSN2, JAK1, JAK2, JAK3, KANK1, KAT5, KAT8, KDM1A,
KDR, KHDRBS1, KHDRBS2, KHDRBS3, KIF1B, KIF1C, KIT, KSR1, LARP1, LARP4B, LASP1, LATS1, LCK, LIMA1, LLGL1, LMO4, LMO7, LRRK1, LRRK2, LSR, LYN, MAP2K1, MAP3K1, MAP3K10, MAP3K14,
MAP3K2, MAP3K3, MAP3K5, MAP3K7, MAP4K1, MAPK1, MAPK10, MAPK14, MAPK3, MAPK6, MAPK7, MAPK8, MAPK9, MARK2, MARK3, MAST2, MAST3, MCPH1, MDC1, MELK, METAP2, MEX3B, MID1, MRPL44, MST1R,
MTA1, MTA2, MTOR, NCK1, NCK2, NCOR1, NEBL, NEDD9, NFATC1, NFKB1, NFKB2, NFKBIA, NOMO1, NOMO2, NOTCH1, NOVA1, NPM1, NPM3, NSMAF, NUP50, OSBPL1A, OSBPL3, PA2G4, PACSIN2, PACSIN3,
PAK4, PAN2, PARP1, PAXIP1, PBRM1, PCBP1, PCBP2, PDGFRA, PDGFRB, PHYHIP, PIK3CA, PIK3R1, PIK3R4, PLCG1, PLEKHO2, PLK1, POU5F1, PRKAA1, PRKACA, PRKCA, PRKCB, PRKCD, PRKCE, PRKCG, PRKCI,
PRKCZ, PRKD1, PRKD2, PRKRA, PRMT2, PSMD12, PTK2, PTPN11, PTPN14, PTPN6, PTPRM, QKI, RACK1, RAF1, RASA1, RASA3, RASAL3, RBBP4, RBBP7, RCN2, RCOR1, REL, RELA, RELB, RET,
RGS3, RIN1, RIPK3, RPA2, RPS3, RPS6KA5, RYK, S100A10, S100A11, S100P, SAMSN1, SF1, SH2D1A, SH2D4A, SH3BP4, SH3GLB1, SH3KBP1, SHANK1, SHC1, SIK2, SIX3, SMAD2, SMAD3, SMAD4, SMARCC1,
SMARCC2, SOCS1, SORBS2, SORBS3, SPTAN1, SPTBN1, SRC, SRGAP2, SRGAP3, SRMS, SSB, STAC, STAM2, STAT1, STAT2, STAT3, STAT5A, STAT5B, STAT6, STAU1, STAU2, STK38, STRBP, SYK, TARBP2,
TBC1D1, TBC1D4, TBK1, TBL1XR1, TEC, TERF1, TERF2IP, TES, TFDP2, TIAM1, TLK1, TP53, TP53BP1, TP53BP2, TP63, TP73, TRIM45, TRIP6, TRRAP, TYK2, UNC5C, UTRN, VASP, VAV1, VAV3,
VCAM1, WAS, WDR26, WDR5, WDR77, WDR83, WIPI2, WNK1, YES1, YWHAB, YWHAE, YWHAG, YWHAH, YWHAQ, YWHAZ, ZAP70, ZEB2, ZHX1
